MGI Mammalian Phenotype 2017
Organism: Mus musculus
Source: Enrichr
Each entry lists genes associated with a phenotype.

MP:0002200 abnormal brain ventricular system morphology: Vangl2, Foxc1, Arl6, Napa, Rnd3, Kif27
MP:0002208 abnormal germ cell morphology: Prdm9, Map2, Prdm1, Rspo1, Esr2, Cdk16, Ehd1
MP:0002212 abnormal secondary sex determination: Ar, Nr5a1, Wt1, Cbx2, Sry, Amh, Fkbp4
MP:0002219 decreased lymph node number: Traf6, Id2, Nfkb2
MP:0002221 abnormal lymph organ size: Itgb2, Fas, Nfkb1, Tnfsf13b, Lat
MP:0002236 abnormal internal nares morphology: Ulk4, Nme5, Kif27
MP:0002238 abnormal nasal mucosa morphology: Tnfrsf11a, Gsc, Crk, Cftr
MP:0002243 abnormal vomeronasal organ morphology: Trp73, Trpc2, Etv5, Fezf2, Disp1, Ift27
MP:0002244 abnormal turbinate morphology: Col1a1, Akr1a1, E2f4
MP:0002247 abnormal maxillary sinus morphology: Ulk4, Nme5, Kif27
MP:0002249 abnormal larynx morphology: Bmp5, Hoxa3, Fstl1, Dsg3, Plg, Hoxa5
MP:0002251 abnormal nasopharynx morphology: Lamb3, Sfn, Sim2, Disp1
MP:0002252 abnormal oropharynx morphology: Twsg1, Pgap1, Chrd, Nkx2-3
MP:0002256 abnormal laryngeal cartilage morphology: Bmp5, Foxc1, Pax9, Chrd, Sox9, Dsg3, Rspo2, Gli3
MP:0002271 abnormal pulmonary alveolar duct morphology: Cux1, Hhip, Cyp1a2, Rarb, Tlr4
MP:0002274 abnormal type I pneumocyte morphology: Cited2, Trip11, Cby1, Dhcr7
MP:0002277 abnormal respiratory mucosa morphology: Eda, Edaradd, Rora
MP:0002281 abnormal respiratory mucosa goblet cell morphology: Cish, Clca1, Tacr1, Foxp3, Hoxa5
MP:0002293 long gestation period: Ghr, B4galt1, Tiparp, Bmp2, Fshr, Lpar3, AKR1C3, Alpi
MP:0002295 abnormal pulmonary circulation: Gsn, Gba1, Npr1, Fgf10, Nkx2-1, Fgfr2, Fbln5
MP:0002309 abnormal vital capacity: Ednra, Adamts7, Cftr
MP:0002316 anoxia: Ecel1, Th, Xbp1, Mapk8ip3
MP:0002318 hypercapnia: Edn1, Edn2, Ryr1, Gpr4
MP:0002319 hyperoxia: Epo, Hba-a1, Hbb-b1
MP:0002321 hypoventilation: Pbx3, Slc5a3, Phox2b
MP:0002329 abnormal blood gas level: Col1a1, Edn1, Ednrb, Tnfrsf1b, Sod2
MP:0002332 abnormal exercise endurance: Ncoa3, Slc25a4, Acss1
MP:0002333 abnormal lung compliance: Setd7, Rora, Git2, Tnfrsf1b
MP:0002338 abnormal pulmonary ventilation: Chrnb2, Fut8, Ndufs4, Pask, Phox2b
MP:0002343 abnormal lymph node cortex morphology: Rassf5, Ikzf1, Ccr7, CTSV, Nfkb2
MP:0002345 abnormal lymph node primary follicle morphology: Fut7, Slc35c1, Tnfrsf13b, Lta, Tnf, Pbx1
MP:0002346 abnormal lymph node secondary follicle morphology: Cdkn2b, Hr, Lat
MP:0002347 abnormal lymph node T cell domain morphology: Cd4, Ccr7, Foxp3, Foxn1
MP:0002351 abnormal cervical lymph node morphology: Prkch, C9orf72, Ptger1, Ctnnb1, Tnfsf11, Ltb
MP:0002363 abnormal spleen marginal sinus morphology: Ighm, Tnf, Nkx2-3
MP:0002364 abnormal thymus size: Fos, Cbl, Nfkb2
MP:0002367 abnormal thymus lobule morphology: Sgpl1, Nckap1l, Runx1, Ikzf1, Prkdc, CTSV, Pax3, Pcsk5
MP:0002378 abnormal gut-associated lymphoid tissue morphology: Mir155, Rorc, Il2rg, Aqp3, Ccr6, Birc3, Foxp3, Nkx2-3
MP:0002392 abnormal Peyer's patch T cell area morphology: Bcl3, Tnf, Ccr6, Nfkb1, Nfkb2, Stk4
MP:0002399 abnormal pluripotent precursor cell morphology: Mga, Pot1b, Hsd17b12, Pknox1
